Secretory Diarrhea
Homo sapiens, Harmonizome dataset DisGeNET Gene-Disease Associations

Secretory diarrhea is a diarrhea where there is an increase in the active secretion, or there is an inhibition of absorption causing little to no structural damage. The most common cause of this type of diarrhea is a cholera toxin that stimulates the secretion of anions, especially chloride ions. (Human Disease Ontology, DOID_0050129)

Link: https://www.disgenet.org/browser/0/1/0/C0267557
Set type: disease
Association: gene-disease associations curated from genetic association studies
Measurement: genetic association by data aggregation from genome-wide association and other genetic association studies

Genes (18):
ABCC4, IL13RA1, ANO6, RAC2, PLVAP, NLRC4, TAPBP, SPINT2, SLC5A1, NHERF2, VIP, GUCA2B, FOXP3, SLC9A3, GUCA2A, MYO5B, SLC26A3, CFTR
